GO term: radial glia guided migration of Purkinje cell
Species: Canis lupus familiaris
Database: Gene Ontology annotations
Description: The migration of postmitotic a Purkinje cell along radial glial cells from the ventricular zone to the Purkinje cell layer.
Identifier: GO:0021942
Parent terms: is a hindbrain radial glia guided cell migration
Aspect: biological process
Evidence codes: IEA electronic annotation

Genes annotated directly (1):
- CTNNA2 (catenin alpha 2): involved in, IEA
